microRNA: hsa-miR-146b-5p
Species: Homo sapiens
Database: miRecords validated targets

Validated targets (1):
- MMP16 (matrix metallopeptidase 16): PMID 19265686
